# interleukin-11 receptor activity

Organism: Canis lupus familiaris
Source: Gene Ontology annotations
Aspect: molecular function
Evidence codes: IBA biological aspect of ancestor; IEA electronic annotation

Combining with interleukin-11 and transmitting the signal from one side of the membrane to the other to initiate a change in cell activity.

Genes annotated directly (3):
- IL6R (interleukin 6 receptor): enables, IBA; IEA
- IL11RA (interleukin 11 receptor subunit alpha): enables, IBA; IEA
- CNTFR (ciliary neurotrophic factor receptor): enables, IBA; IEA

Identifier: GO:0004921
Synonyms: IL-11 receptor activity; IL-11R
Parent terms: is a cytokine receptor activity
